Gene set: GOBP_CONNECTIVE_TISSUE_REPLACEMENT_INVOLVED_IN_INFLAMMATORY_RESPONSE_WOUND_HEALING
Species: Mus musculus
Database: MSigDB 2026.2.Mm, GO biological process
Description: connective tissue replacement involved in inflammatory response wound healing
Exact source: GO:0002248

Members (13):
- Il1a (interleukin 1 alpha)
- Filip1l (filamin A interacting protein 1-like)
- Ccdc92 (coiled-coil domain containing 92)
- Hif1a (hypoxia inducible factor 1, alpha subunit)
- Timp1 (tissue inhibitor of metalloproteinase 1)
- Cytl1 (cytokine-like 1)
- Pparg (peroxisome proliferator activated receptor gamma)
- Abi3bp (ABI family member 3 binding protein)
- Clec10a (C-type lectin domain family 10, member A)
- Lrrc25 (leucine rich repeat containing 25)
- F2r (coagulation factor II thrombin receptor)
- Abcg2 (ATP binding cassette subfamily G member 2 (Junior blood group))
- Ager (advanced glycosylation end product-specific receptor)
